Organism: Danio rerio
Source: FishEnrichr library GO Biological Process 2018
Set type: genes annotated to a Gene Ontology biological process

Genes (40):
adgra3, akap12b, ap1g1, ap1g2, bbs1, bbs4, creb1a, dcn, dvl2, dvl3a, eaf1, eaf2, glis2b, gpc4, hdac1, itga5, itgav, klhl12, mpzl1l, nphp4, pigp, ppp1cb, ppp1cbl, ppp1r12a, ptk7a,
ptpn11a, ryk, stat3, stk25a, swap70b, tax1bp3, tbx16, tbxta, tmem67, tpbg1b, vangl2, wnt11, wnt5b, zeb2a, zeb2b

Gene list: axis elongation (GO:0003401)
